Gene list: abcc4
Species: Homo sapiens
Database: Harmonizome dataset GeneRIF Biological Term Annotations
Description: ATP-binding cassette, sub-family C (CFTR/MRP), member 4. The protein encoded by this gene is a member of the superfamily of ATP-binding cassette (ABC) transporters. ABC proteins transport various molecules across extra- and intra-cellular membranes. ABC genes are divided into seven distinct subfamilies (ABC1, MDR/TAP, MRP, ALD, OABP, GCN20, White). This protein is a member of the MRP subfamily which is involved in multi-drug resistance. This family member plays a role in cellular detoxification as a pump for its substrate, organic anions. It may also function in prostaglandin-mediated cAMP signaling in ciliogenesis. Alternative splicing of this gene results in multiple transcript variants. [provided by RefSeq, Sep 2014] (NCBI Entrez Gene Database, 10257)
Set type: biological term
Association: gene-biological term associations from literature-supported statements describing functions of genes
Measurement: association by literature curation

Genes (17):
- PTGES (prostaglandin E synthase)
- PTGS2 (prostaglandin-endoperoxide synthase 2)
- GSTM4 (glutathione S-transferase mu 4)
- CYP1B1 (cytochrome P450 family 1 subfamily B member 1)
- GSTA5 (glutathione S-transferase alpha 5)
- CYP2C19 (cytochrome P450 family 2 subfamily C member 19)
- SOD2 (superoxide dismutase 2)
- ABCC1 (ATP binding cassette subfamily C member 1 (ABCC1 blood group))
- ABCB1 (ATP binding cassette subfamily B member 1)
- ABCC4 (ATP binding cassette subfamily C member 4 (PEL blood group))
- PTGS1 (prostaglandin-endoperoxide synthase 1)
- GSTP1 (glutathione S-transferase pi 1)
- SLC29A2 (solute carrier family 29 member 2)
- ABCG2 (ATP binding cassette subfamily G member 2 (JR blood group))
- SLCO2A1 (solute carrier organic anion transporter family member 2A1)
- GSTT1 (glutathione S-transferase theta 1)
- HPGD (15-hydroxyprostaglandin dehydrogenase)
